Organism: Xenopus tropicalis
Source: Gene Ontology annotations
Aspect: biological process
Evidence codes: IEA electronic annotation

Genes annotated directly (1):
- idi1 (isopentenyl-diphosphate delta isomerase 1): acts upstream of or within, IEA

GO term: dimethylallyl diphosphate biosynthetic process
The chemical reactions and pathways resulting in the formation of dimethylallyl diphosphate.
Identifier: GO:0050992
Synonyms: dimethylallyl diphosphate anabolism; dimethylallyl diphosphate biosynthesis; dimethylallyl diphosphate formation; dimethylallyl diphosphate synthesis; dimethylallyl pyrophosphate biosynthesis; dimethylallyl pyrophosphate biosynthetic process
Parent terms: is a phospholipid biosynthetic process; is a dimethylallyl diphosphate metabolic process
